# Stargardt disease 1

Organism: Rattus norvegicus
Source: Rat Genome Database disease ontology annotations
Evidence codes: ISO sequence orthology

A stargardt disease that is characterized by juvenile-onset macular dystrophy with rapid central visual impairment, progressive bilateral atrophy of the foveal retinal pigment epithelium, and the frequent appearance of yellowish flecks, defined as lipofuscin deposits, around the macula and/or in the central and near-peripheral areas of the retina and has material basis in homozygous or compound heterozygous mutation in the ABCA4 gene on chromosome 1p22.

Genes annotated directly (6):
- Abca4 (ATP binding cassette subfamily A member 4): ISO from OMIM; ISO from ClinVar PMID:10090887; ISO PMID:18463687; 1 more | susceptibility, ISO PMID:22328824; ISO PMID:24342785 | treatment, ISO PMID:18463687
- Best1 (bestrophin 1): ISO from ClinVar PMID:10854112
- Cngb3 (cyclic nucleotide gated channel subunit beta 3): ISO from ClinVar PMID:15712225
- Elac2 (elaC ribonuclease Z 2): ISO from ClinVar PMID:28492532
- Prom1 (prominin 1): ISO from ClinVar PMID:17605048
- Prph2 (peripherin 2): ISO from ClinVar PMID:10627133

Identifier: DOID:0061241
Synonyms: Macular dystrophy with flecks type 1; SEVERE EARLY-CHILDHOOD-ONSET RETINAL DYSTROPHY; Stargardt disease, recessive; STGD1
Parent terms: is a autosomal recessive disease; is a Stargardt disease; is a Retinal Dystrophy, Early Onset Severe
